Organism: Homo sapiens
Source: Harmonizome dataset DisGeNET Gene-Disease Associations
Set type: disease
Association: gene-disease associations curated from genetic association studies
Measurement: genetic association by data aggregation from genome-wide association and other genetic association studies

Genes (10):
- AR (androgen receptor)
- CD96 (CD96 molecule)
- CYP19A1 (cytochrome P450 family 19 subfamily A member 1)
- CYP2B6 (cytochrome P450 family 2 subfamily B member 6)
- FRAS1 (Fraser extracellular matrix complex subunit 1)
- FREM2 (FRAS1 related extracellular matrix 2)
- GRIP1 (glutamate receptor interacting protein 1)
- INSR (insulin receptor)
- NR3C1 (nuclear receptor subfamily 3 group C member 1)
- SPECC1L (sperm antigen with calponin homology and coiled-coil domains 1 like)

Set: Female Pseudohermaphroditism
Hermaphroditism refers to a discrepancy between the morphology of the gonads and that of the external genitalia. In female pseudohermaphroditism, the genotype is female (XX) and the gonads are ovaries, but the external genitalia are virilized. (Human Phenotype Ontology, HP_0010458)
Link: https://www.disgenet.org/browser/0/1/0/C0238394
